Organism: Homo sapiens
Source: Harmonizome dataset ChEA Transcription Factor Binding Site Profiles (part 2 of 2)
Set type: transcription factor binding site profile
Association: gene-transcription factor binding site profile associations from low-throughput or high-throughput transcription factor functional studies
Measurement: association by data aggregation

Genes, continued:
TRRAP, TOR1B, MICU2, OTUB1, BTG1, GTF2F1, RNPEP, FLJ21408, YPEL3, ANKRD24, ACVR1, COPS7A, METAP2, NIF3L1, CCDC33, FNTA, APEX2, MPO, TACC1, DFFA, SHOC1, MAB21L1, CXCR3, MIR205HG, WDR70,
ZNF366, XRN2, CGN, TOR2A, SSBP1, ITGAL, SLC12A4, MIR4706, RRP12, TEC, GTPBP4, IQCN, ZNF692, LYRM2, RHOG, PRPS1, RGS19, PLPP6, MAPK14, TRMT10A, ANKRD44, UBAC2, TMSB10, TADA2A, ARAP2,
SNORD84, TRIB3, SCNM1, RRP7A, ACSL3, HGS, CMC1, KLHL42, ECE1, PTPN7, TAF5, PSMB8, TESPA1, IER2, FGR, PHPT1, TFG, ZNF484, CDT1, GTPBP10, AASDHPPT, SPMIP3, CPXM1, SERINC1, CDK8,
HSD17B11, FER1L4, DPH6-DT, STAG2, MICOS10-NBL1, CTCF, SEPTIN2, SF3B4, ATG16L2, GNAT1, MYL12B, ICAM3, TMA16, PEA15, CEBPE, TMEM154, CCDC13, RABGEF1, MYD88, SYS1, WIPI2, SCARB1, NPAS1, GPC5, DET1,
RNF145, H4C9, PI16, SLC67A1, NDC1, EID1, NDUFA7, ANAPC10, LINC03033, ARRDC2, RTCA, ZFAND5, PTPN6, DUSP2, TMBIM6, MCM3, LOH12CR2, TUBB3, PRDM4, FLI1, PEX7, CENPP, CPD, IMP3, SIX3,
CDC5L, CEP63, UTP3, CITED2, KCTD17, SNF8, ARHGAP31, LYN, IKBKE, THAP1, KIAA1191, ADGRG3, FERMT1, LIMK1, CFD, G2E3, DCAF1, LINC00239, SLC26A6, AKIRIN1, DAZAP1, MRPS18B, TCP11, MNT, PPCS,
MCTP1, SAMD10, WDR25, PLCG2, DBF4B, AQP2, SYN2, DHX8, NOL12, TEP1, WASHC5, EBNA1BP2, CAMKV, RABL2B, CHST11, RASGRP2, STT3B, SUMO1P1, MIR4453HG, CC2D1B, CNN2, RTN4, ZFAT, PQBP1, SIGLEC17P,
NPEPPS, NUCB1, HELZ2, GALNT4, TTLL13, LPCAT1, SLC12A6, MS4A4A, CIT, SCARNA2, SUMF1, AHCYL1, PRR15, DIPK2A, ZFX, TMEM168, IL16, PARP4, TPD52L2, UBTD1, SLC25A30, TUT1, EFHD2, LRRC45, AATF,
ZNF227, BCL2A1, PSMC3IP, MFSD6, RPL28, LOC100287042, GAPT, GNL2, COLGALT1, TMEM33, ZFYVE1, CAPZA1, RGL2, ABHD16B, NRARP, TMEM234, PTPN23, VAV1, ACTL6A, INTS6, CISD1, TUBA4B, XXYLT1, RNF20, BTF3,
ICAM1, SEC14L1, FCER2, MIR718, GPBP1L1, NOA1, ECHDC1, ATP23, LMNB2, TPM1, LPP, HTT, RER1, LILRA5, ZNF670-ZNF695, TMX1, DDHD1, MIR1207, OSGEPL1, UGT3A1, LOC100507194, ZNF235, CARD9, SNUPN, IFT88,
MEF2D, KLHDC10, TUBGCP3, SLC5A10, ASTE1, MAN1C1, HNRNPD, KIFC1, PIK3R4, SLC49A4, FGF5, DNM1L, HCLS1, CFAP20, MYBPH, LRRC8C-DT, MFNG, CASP7, RPS19, BUB1B, APOLD1, CEP126, CEP44, TWF1, NRGN,
TIMM8B, MAT2A, PPP3R1, ACSL5, AHCY, CD101, JMJD1C, MORF4L1, TPH2, TMEM255B, ILK, B4GALT1, ITGA2B, RGS10, YJEFN3, SLC39A13, ATF1, VIPR1, IRF3, MIR4710, SLC25A15, KPNA2, LOC100506585, TRIB1, MDC1,
ELP2, MACIR, MRPL44, BFSP1, CORO1C, TRAPPC5, RAC1, COMMD10, BCL2L1, CD72, PURB, CXXC5, NAV1, GTF2F2, TFEC, PGAM1, NUP35, PIN4, ZBTB5, SUMO1, MAP1LC3B2, LOC100270746, OTOP2, FOXO1, HINT1,
RNU6ATAC, SLC25A45, GOLGA7, CYP2E1, DYNC1I2, CD274, PRAM1, LGALS2, RFC5, TMEM119, OR2AE1, SRSF7, SNX6, FGGY, CSTF2, ZKSCAN5, RPAP3, TNNI3, SERTM2, PDYN, UBE3C, USB1, EXOSC8, NOL6, PRKD2,
NBEAL2, RALB, FURIN, ARRB2, CENPO, SYTL1, ABCA11P, POLR2G, ERP29, MATR3, MIR3145, RFTN1, SNX17, SHLD1, CDCA5, NCAM1, TMPRSS6, HEBP2, MRPL42, GORAB, MIR4437, SLC4A4, SART3, FAXDC2, ACSF2,
MIR155HG, TYROBP, MSL2, S100P, IRAK4, SEPTIN1, MZT1, NFKBIL1, RFX8, P2RX1, WDSUB1, RNF166, MCCC1, PGGT1B, TRAPPC8, KAT2A, DISC1, RAD23B, SEMA4B, MED14, ERAP2, S100A9, KATNAL1, ZNF569, SORD,
C1RL-AS1, PARP11, PHF14, ITGAV, GTF3A, RAET1G, PBX2, WASHC2C, HADHA, MYNN, IFIH1, ARHGAP18, RNGTT, QPRT, FANCG, COPS7B, SHKBP1, PCMT1, FERMT3, CCNT1, STK4, SEMA7A, LTC4S, MIR23AHG, IFT122,
MSH3, TMEM191C, MTMR14, MAP3K1, ARL2BP, CSK, PPBP, DTX1, IKBKB, BZW2, ARMC5, CBX8, KCNQ5, CAPZA2, FCAR, NFE2L2, EIF4B, DIMT1, EFCAB5, PPP1CB, ARAP3, DCLRE1C, BTBD3, ARHGAP19-SLIT1, ZSWIM6,
UNC93B1, MIR142, NCK1, ARRDC3-AS1, CD22, HTR4, COX18, HTRA3, N4BP1, HCST, ZNF140, TPM3, MYBBP1A, FYCO1, ZNF333, ETV3L, GPR137C, EIF3D, SPEG, TACC3, EMC3, LOC643770, LGR5, SLC12A2, TUT7,
SPHK2, DYNLT4, CMAHP, TMOD2, CD244, RPL35, OSGIN2, CNR2, PML, ANXA1, E2F8, CACTIN-AS1, ZNF653, EFCAB7, STRA6, RPL15, TNNI2, PPM1M, FASTKD4, ARHGAP22, RPS3A, TUSC2, EHD1, ODR4, MXD4,
AEBP1, SFR1, ATP6V0D1, WDR55, E2F4, TICAM2, IBA57, GLIS3-AS1, EXOC7, MED7, MB21D2, ARHGEF2, KIF3B, ZNF74, APEH, TCEANC, IFITM2, MITF, ETAA1, SMUG1, G3BP1, ANLN, DBR1, CALML4, PIM3,
SPEN-AS1, TMC8, NXF1, FAM120AOS, GOLIM4, LDB1, TBC1D4, RCOR3, CEP55, APOBEC1, TEX30, DNM2, POLD4, SRSF10, ABI3, TREML2, PLEKHA4, SMAP2, GPR55, MBD5, PGAM5, MYL6, EHBP1, GNG5, PHGDH,
BTF3L4, CENPS-CORT, MPDU1, ZBED11, PTP4A2, PCED1A, GPR162, CYTOR, BIRC6, POGZ, ABI1, RPS18, SNX10, DDX59, GSK3B, TBC1D17, CCNDBP1, ZNF189, MTMR4, ZNF672, SCARA5, SETDB2, CD300A, NRSN2, CTSC,
ZNF77, FANCI, TMPO, OXER1, AVIL, LOC100505549, SPRYD7, NFKBIA, SARNP, PECAM1, HOTTIP, DANCR, NUDT15, ZMYND19, COQ9, SREBF1, BAG5, SIRPG, CRYBB3, MED15, SFI1, PGPEP1L, COX8A, C4orf33, AMPD3,
TBC1D10B, AACSP1, NOL7, ZMYND8, RNF13, SNORA80B, DHDDS, MGAT5B, DHCR24, BID, FRMD8, ZBTB7A, ZNF397, ARF4, HES3, LPAR5, PLXDC1, VAMP2, NANS, CAB39, GPNMB, ARPC4, AFTPH, EXOSC4, MC1R,
DNAJC13, ZNF708, PNP, PHEX, KLHL27, SNN, AP2A1, CCNT2, TBC1D8, OGFOD2, MKLN1, MICA, PDE4A, TNFSF13, ZNF789, OR10J3, UBAP2L, STAP1, MIR4257, IPO8, CLNS1A, DHX35, ZNF335, CNST, COTL1,
ADSL, FAM50B, ACTA2, FMNL1, ARPC5, IFIT2, PXN, TRAPPC12, STAT6, APPL1, ZBTB37, NOS3, SYTL3, ECI2, PRIM2, MANF, COQ10A, TRPM2, SLC35B3, TSEN34, EIF4A3, ADAMTSL5, BET1L, GBA1, PLOD1,
SIGLEC5, ZWILCH, VPS8, ABRACL, ARPC2, NDUFA2, MAP1LC3B, CFAP263, MRPL49, NTS, CLK2, PAAF1, GPR19, CARD8-AS1, MRC2, SCP2, SH2B3, MIR5093, MIDEAS, TMEM216, ZNF212, EDARADD, RNU11, MAP4K3, FOXD2,
CIZ1, CFLAR-AS1, SPP1, TALDO1, GNAI3, CCDC77, NFATC4, TMPRSS11D, CPSF4L, NACA, ZNF473, HOOK3, MIR4712, STK38, ITGAM, APBB1IP, TRIM38, TMED9, MIR3154, ATP5F1E, AKAP11, PIBF1, SQLE, SLC39A11, ELOC,
ANKRD2, DENND3, DNTTIP2, PES1, TRAPPC9, CLNK, HECTD1, RBM34, DQX1, TRAF1, LYZ, ANGEL2, HIGD2A, ZNF234, SDC2, AAMP, CLECL1, SCLT1, LOC643802, SCAMP1, MS4A7, GNAI2, PLXNA2, VPS4B, OTOA,
CA5BP1, RBBP4, HERPUD1, BSG, MNAT1, C5orf34, LSM4, SLC7A7, RNU6-53P, BAG1, KLHDC1, TMEM273, ATP2A3, PODXL2, RPL27A, VPS54, ZC3H7A, BABAM2, SNORD43, CD52, SLC25A16, PRKAR1A, TBC1D1, RIMOC1, BRPF1,
POLD1, ARAP1, MIR5193, GLTP, MMP16, CUEDC1, MIR223, ZNF33A, ADPRM, RFC1, APTR, EIF4ENIF1, UCP2, GBGT1, ILKAP, BFAR, SDHAF3, SLC25A33, CEP20, DCAF13, KANK1, NSD1, WBP2, MTERF1, LOC401127,
NIFK, TRAPPC6B, CUEDC2, SNORD35B, SNORA38, PEX6, RASAL3, C17orf58, QRICH1, EXOSC3, METTL26, RNF4, E2F3, DHX36, LINC00297, AKAP10, LINC00265, FUT6, MRPL24, GRIPAP1, ZFAND2A, CAMP, DPP8, STARD3NL, RPL22L1,
STARD3, ZNF114, ELP5, PPP4C, PEX26, PCED1B, UBE2E1, TPM2, NUP153, GMPR2, MRFAP1, FCER1G, TBXAS1, CDKN1A, MIR4505, TMEM126B, VPS72, SEC11A, EFTUD2, BATF, CD27-AS1, TRAPPC10, MIR759, LINC03040, ITPR1,
PIK3AP1, ZC3H8, PRPH, P2RY6, LOC152225, CHCHD4, KHK, TSPAN15, EIF4EBP2, SET, BCDIN3D, DUSP6, RUFY4, TSHR, VPS39, ACAA2, MGAT1, BRWD1, ITGAD, ZNF641, RNF111, MEIS2, RAB18, PLK1, TRIP6,
CNOT11, TRIM34, GRIK3, FLNC, LYPLAL1, SZRD1, MYOF, AGA, ACTG2, ACCS, CTBP2, C2CD2L, S1PR4, GALK1, MEGF11, LOC440028, ANO6, LAMP1, NCF4, MRPS10, PLPPR3, PELI2, NRDC, RWDD3, SRFBP1,
CD37, SRD5A1, MARK2, ZNF45, LOC440700, ARL5C, IRF2BPL, MYH11, DOCK2, TMEM243, SLC1A1, CCDC71, MYO5A, GAPVD1, CPQ, SLC29A2, MIR1284, ZFYVE19, MYG1, CCRL2, CENPB, CYB5R1, GCN1, OXA1L, UBQLN1,
PCNP, PADI2, CEBPB, SERPINH1, VARS1, BTN2A3P, UCHL5, ZC3H11A, PYGL, CS, PSMD7, TSC22D3, SHQ1, MINDY1, ICE2, LEPROT, RPL37, FBXO11, TUBA1C, HNRNPH2, TNPO1, NLRC4, ZBTB6, LOC730668, LOC100506023,
RINL, RAMAC, MGAT2, SNHG6, PIK3R1, GBF1, AAAS, PPP2R5A, CCM2, PON2, TNFRSF10A-DT, PIAS1, MEF2A, GP5, ANGPTL6, WDR53, SCN5A, PIK3CG, MRPL17, SLC12A9, STAU1, PDLIM2, ST20-MTHFS, PCF11, PCNX4,
GLT8D1, TGDS, C1orf122, MRTFA, NRBF2, IGFLR1, YES1, VTN, RAC2, DDX20, OSBPL11, DOP1A, PPP1R12C, EIF4E2, PAGR1, BTN2A1, CAT, OSCAR, MAD2L1, ARL6IP1, CHMP2B, SYAP1, EIF2B1, PCDH12, KDM2A,
SPACA9, TTLL4, MEFV, TRIM28, TMEM235, ING1, C1orf74, MIR3155A, THOC6, SAFB2, EEPD1, TIMM10, ADGRD1, CTBS, PLSCR1, SLC16A3, ZNF518A, HNRNPC, MEGF6, ITFG2, ADPGK-AS1, MATCAP2, LAT2, ZBTB32, OTUD6B,
RASSF5, SETDB1, TSTD3P, SPN, ALDH3B1, SENP7, CYBA, CLTA, NVL, RPP25L, ROCK2, MYBPHL, RBM3, VPS26C, KLF13, TOR1AIP1, ARFGEF1, UBAP1, SPEN, UFL1, PRUNE1, CLEC11A, CMTR2, FCHO1, THAP9,
RELT, ELF4, GIMAP4, BRK1, UPF3A, SENP5, LRRC46, MROH6, CDC42SE1, MBD6, ZNF786, GORASP2, LOC400684, ERCC3, BSPRY, RAB33A, UNK, CDC40, LYPD8, BHLHE40, ZNF362, LOC653653, TTC9C, CYBRD1, CCL1,
ST8SIA4, DDOST, ZNF862, ZNF443, SLC30A6, YEATS2, SRCAP, CAPN3, PLD4, TTLL1, ZNF221, MARCHF6, CDK5RAP3, DSCR9, PRG3, MMP2, SIGLEC6, FOXP1, EFCAB14, CD93, ACTR2, TMCO4, RIC8A, STX12, MAPKAPK3,
FLJ42627, MIR3150B, TRIM31, ZBTB12, TRIM72, PRPF4, ZNF680, ZNF584, RAB32, PHTF1, GIT2, SEC22B, CHMP4A, SLC7A6OS, ERBIN, PRKCB, PARP8, CBR4, LACTB, CSNK2B, MIS18BP1, MIR4703, CNDP2, ITPK1, ARPP19,
CAPN10, OR1D5, TTC14, RBPJ, CTNNBL1, RASSF2, ARL5A, TRAK2, NIT2, IL21R, ZNF341, FAM111A, PROCR, IQGAP1, PCBD2, CCNL1, MCL1, CASP8, SFXN3, TMEM156, CSE1L, LPXN, ZNF160, NME1-NME2, CD33,
SDHAF1, RANBP9, CLC, MIR4513, SIRAL2, TPP2, IFNGR2, ODAD1, SERINC5, GARIN1B, NGDN, PIK3CD, MIR4715, DBP, TNRC18, DUSP1, NIBAN3, ISG20, UPF2, BHLHE41, DNAJC3, SLC67A2, MTMR9LP, MRPS18C, SNRPD2,
OXLD1, LILRA4, KPNB1, MACC1, MR1, SNORD17, OAZ1, RAB1A, COMMD9, AFG1L, MSL1, SPTAN1, ITGAX, PCSK7, CLINT1, DAD1, ODAD4, OSGIN1, TM9SF1, LRTOMT, HLA-DQA2, CLIC1, ZNF646, IGFBP2, PRR14L,
SEC24B, ZUP1, PANK3, IKZF3, ERV3-1, SLAMF7, VAMP8, PSME3IP1, PACSIN2, DCTN4, ROPN1L, TNS2, S100A11, WDR90, ZNF274, ABR, YBX1, F11R, EGOT, OMA1, FBXO28, TAF6L, TBCCD1, TBCC, VPS13B,
CHCHD5, ATAT1, DOCK5, LAPTM5, PGAP3, HS3ST3B1, MOB1A, EEF2K, MAP10, CAMK1D, GJB6, PABPC1, SLC60A2, AIF1, CLTB, LIPK, ATP6V1A, NHP2, MIR4748, CHST14, DNAJB6, PPP1R11, ZNF460, QSOX1, IRAG2,
PTGER4, RASSF8, STX11, KLHL36, FBXL9P, CSF2RB, EBI3, CEP135, MIR548AD, STX10, FRAT2, GMPPA, TOB2, CHPF2, NRM, TFAM, KLHL9, RAB2A, RASSF1, RPS11, VPS37C, COX20, INTS4, TGFA, DRAXIN,
ORAI3, ARID3B, CANT1, S100A2, SLC25A34, PLEC, RPL38, GTF2H4, ZNF226, HK2, PPIB, MARCKSL1, KPRP, CFAP53, ZCCHC8, LOC100507373, CCNB1, TXNRD3, VKORC1, BRI3BP, MSRB1, BECN1, LYST, TMEM39A, PCDHGB1,
ZNF490, P2RY14, RPRD2, SAMD8, EMG1, ITIH1, MFN2, FCMR, RPL37A, ACAP2, TRUB1, SLC16A2, AIP, TTYH3, IQGAP2, AP1S2, DOK7, DEF6, IKBKG, DDX60L, C8orf44-SGK3, METAP1, DYNC1I1, PPCDC, TIPE1,
KIAA1549, LAIR1, MAPRE2, PIGZ, WFDC10A, TGIF2, LOC100272217, WT1, LASP1, UBXN1, TTC1, FLII, GMIP, CSNK1G1, SBDSP1, MORF4L2-AS1, NAMPT, LOC728175, CSF1R, CDK19, TNPO3, ACAD10, CALCOCO1, CMTM8, CFP,
ABCD4, PHF20, DNAJC7, ODF2, ZNF92, DPEP2, MTMR6, EPS8L1, RXRB, RGS2, COMMD6, PUM3, KDM3B, RAD52, TMEM37, ZNF788P, ABCA15P, DGUOK, CSNK1A1, S100A8, ARF6, SLC6A6, TFAP4, PAX6, TRIM33,
HNRNPF, ZNF766, KHNYN, ZNF182, FAM219A, JPX, CRTAP, MIR99AHG, IGFBP7, PTPRCAP, SH3TC1, EIF4A1, IFNAR1, ZNF385A, TRMO, CHD9, SECISBP2L, RAB5A, CCL4, PIGS, NIP7, CCNI, BDKRB2, CERS6, MEN1,
RGS1, CHURC1-FNTB, EFR3B, ZFYVE26, CD300C, PRKAG1, RNASE2, LOC100133461, RPS6, DAPP1, NOL11, MYH15, CD300LF, LOC374443, UBAP2, MGC72080, RFXANK, STYXL2, TNK2, CAND1, CRYL1, PTK2B, BTNL8, PEAK3, PCK2,
SHISAL1, CWC15, CIB1, PCLAF, CD207, MON1B, AXDND1, RPL27, NIPSNAP1, UPP1, TAF10, RAB5C, MAPKAPK2, SLC17A5, PTPN4, NLGN3, EME2, RPL13, INPP5D, LRRK2, TIMM8A, B3GALT4, FDXR, MGAT4B, TOX4,
GSTO1, HVCN1, HIGD2B, FCGR2A, IRF2BP1, CBX3, NIBAN2, TSEN54, UPRT, LTA4H, ASPHD2, DHX9, BACC1, FAM180B, TRMT112, ZNF267, ZNF83, TRIAP1, LGALS12, SPR, C19orf25, DHX34, RNF216-IT1, MAN1A2, KAT5,
MIR638, CD84, GFM2, LRRFIP2, EIF3G, CHORDC1, GREB1, TSLIG1, SLC30A9, JUP, SNTB2, ERCC5, MIR181A2HG, NTNG2, HSPBP1, PNISR, GJC3, NCOR2, MZF1, TMEM169, UGGT1, OSTF1, DGLUCY, TMCO1, VILL,
PLEKHG4, PTDSS1, KCNN3, SLC25A28, MDH2, CPEB3, GTF2A2, SLC39A8, LAMC1, UBP1, MIR4747, CRACR2A, DNASE1L1, GALR2, ZNF675, STEAP3, JUNB, PKM, OR1F2P, HARBI1, ETFBKMT, KLHL22, ASXL1, NBR1, NFKB1,
ATP5PD, INCENP, CPLX2, SMARCA2, TEX41, SNX8, ATXN7L3B, APH1A, MS4A14, DDX18, CYP4F8, GARS1, EP400, MIR4707, MLLT6, ZNF16, DENND2B, ARPC1A, ECE2, PITPNM1, NOSIP

Set: SPI1-23547873-NB4-HUMAN
Study: PMID:23547873
